# SP2_K562_hg19_2

Organism: Homo sapiens
Source: Harmonizome dataset ENCODE Transcription Factor Binding Site Profiles
Set type: transcription factor binding site profile
Association: gene-transcription factor binding site profile associations by binding of transcription factor near transcription start site of gene in cell line
Measurement: transcription factor DNA-binding by ChIP-seq

Genes (2586):
INTS11, OGFOD1, PLIN3, FAM76A, UTP6, RELCH, RPS7, ARL14EP, P2RX6P, BABAM1, RAD54L, TNKS, GOT2, CCDC146, EMC9, EEF1A1, ZCCHC14, TRMT2A, ZNF93, KDM3B, WDR7, H2AC17, WDCP, CDK2AP2, PDCD11,
ESYT1, YDJC, MICALL2, BCKDHB, ZFTRAF1, TTC16, CDC25A, DDX49, HLTF, ONECUT2, NFE2L1, TMEM97, ANGEL1, ADGRF3, SNORD61, EPB41, ETF1, SPAG7, TMEM256-PLSCR3, PSMA5, METAP2, CCDC102A, GLCCI1, KCTD9, ZNF70,
RPN2, LOC256880, FOSB, FNTA, PHF20L1, NUP98, ERH, TOMM22, RBX1, ZKSCAN1, MRPS2, ERG28, IP6K1, PPFIA3, RUMY4, ST3GAL3, KMT5A, FDFT1, BRD7, RBL2, HMGB2, PXMP4, NUDT22, HYKK, XTBD1,
SLC33A2, ZC3H7A, PPOX, ACTR1B, SEPTIN2, C1GALT1C1, COPS8, PCYOX1L, ZNF197, COTL1, TPRG1L, E2F3, TACC3, DUSP12, TCF15, YWHAZ, DDX39A, RPL7L1, CNNM2, HSPE1, SLC39A1, RHPN1-AS1, MMAB, ACSF2, SCARNA16,
SNX17, EBP, CREB3L4, TMEM267, STOML1, ZNF23, PIGS, TUFM, KRABD5, RMI2, ZNF599, NAIF1, DHX30, ZNF691, SPOUT1, HTT, GCDH, CHKA, PMS1, NDUFA11, MAP4, FAM199X, TRIB2, SCYL3, CEP131,
PAGR1, MDM4, TP53I3, RUMY2, ZNF445, DSCR4, ZSCAN23, RNF216P1, LOC100507462, IER5, RPUSD1, OIP5, ZNF707, ARHGAP33, FIRRM, ZNF799, TRIM32, AP1AR, XRN1, STRBP, MSTO1, ZNF75A, CLSPN, UBP1, EEIG1,
PSMA2, DDX50, RNF157, GTF2IRD2B, CNNM3, ISOC2, IDH3G, CCP110, FKBP14, C11ORF48, FICD, KCNQ1OT1, ULBP2, GEMIN7, EPB41L4A-AS1, RNF181, ZNF35, HAPSTR1, CALR3, YJU2, RCL1, RAB8A, SNORD54, CCDC137, ESCO2,
ZKSCAN5, TRAIP, TEN1-CDK3, SLC9A8, CACTIN, RPSA, RAB2B, RBM42, GLA, TTC5, MCU, ORC2, UBALD2, MPZL1, LOC730101, SAMD4B, CCDC134, NCBP3, FLII, FRG1BP, LOC554206, TBPL1, ZBTB8B, FLVCR1, DENND4B,
CDCA8, RBM14-RBM4, CTNNBIP1, LOC729506, POGZ, SREK1, BOP1, PBXIP1, ZNF142, ZSCAN2, AP4M1, CYB561A3, RIMOC1, RUVBL2, CCDC90B, SNORD49A, CD320, INTS3, EMG1, LETM2, ZCCHC17, KDM3A, GPR35, WDR62, NFIL3,
JUP, PAIP1, MRPL4, CCNF, AP4B1, FZD4, NDUFB7, NMNAT1, EIF6, FRYL, LOC100506368, PKN3, HRAS, RRN3, ZNF767P, POLR3GL, EXOC4, TYK2, TRAPPC2B, FASTKD3, PCNP, GNAI2, HDLBP, ZNF252P-AS1, H1-2,
PLPP6, DRC12, UXT, MIR3648-1, ACOX1, SRGAP2B, GSTT1, TAF1C, PLEKHA8, NFYA, AP5Z1, SLC1A5, DDIT3, PSMD1, CKAP2L, LIN37, ELAVL1, SFXN3, E2F1, ACAA1, DPY19L3, MUS81, AIP, DNAAF3, ING1,
MAP2K3, LOC648691, GBF1, BAZ1B, TBC1D22B, DNAAF8, HNRNPH2, PSCA, DNAJC7, GDAP2, MAPK9, POU3F2, ENO1, LOC100129917, APPL1, ATP5F1B, SNORA70, ZNF554, TUG1, ZNF16, CBLB, PRMT1, CDC50A, H2BC5, SYS1,
ZNF700, LOC440600, ARV1, ZNF274, LOC441666, PGAP2, COPS9, SUN1, NPAT, UTP11, ALG12, AKAP13, MIR1306, CBX8, RPL18A, EGR1, MANF, DHCR7, HNRNPUL1, C21orf58, NEU1, BLM, FHIT, UGT8, SCARNA13,
ATAD2B, MAEA, PLPBP, RER1, ZNF367, SMIM29, IFT27, GGCT, LOC100130417, CDR2, CPTP, CORO7-PAM16, FAM32A, CNDP2, SP1, FTL, HSF1, MIDN, FBH1, RHOT2, MIR4519, CHPF2, SMIM12, BCR, MRPL2,
PRPF8, MTF1, COMMD5, POLR3C, P2RX6, CYSRT1, SDR42E1, PDCD2, ATP6V1E1, GDE1, METTL9, HEXA, ZKSCAN4, TMX2-CTNND1, TMEM143, KIN, DNAJB11, METTL5, RPL18, AURKAIP1, SEC61G, XRCC3, PSMB10, ZDHHC8, PCSK4,
PIERCE1, SMIM7, RSL1D1, MGME1, RNF115, UBE2F, HDDC3, MVK, MRPL18, PPIL2, NSDHL, CERS6, MPC1, RPS9, TOX4, MEX3B, ZNF708, IFT46, BFAR, C9orf85, ETV5, PLEKHH2, MAST4, ANKRD39, RPL26L1,
TFB1M, ZNF22-AS1, YY1, SIVA1, HEMK1, H2AC11, APEH, MRPL32, TMEM161A, ANO8, EIF2S1, DALRD3, MPHOSPH8, MEGF8, TMEM50B, PDP2, SNRPA, HNRNPK, ANAPC15, ATPAF2, MIR191, MAMSTR, TMEM45A, IGFLR1, LUZP6,
NDUFAF3, MARS1, UQCC3, CHTF18, SUPT6H, NUDT16L1, KIF22, ATF6B, KATNAL2, CETN1, CFAP20, ZFP91, MECP2, UFD1, ABCB10, TOP3B, ZBTB39, PSMB1, ZNF789, RND1, LOC644656, SEL1L, UCP2, TMEM129, CCSAP,
DDX11, ZBTB7A, SAMD11, PIN1, CTNS, NEURL2, DNAJB1, TIMM50, LZIC, MYD88, DCLRE1C, ALG5, GCSH, USP14, SFXN5, ZNF195, HEY1, GID4, ALKBH7, OLA1, ZNF253, TADA2B, MIR4449, MIR1539, MTG1,
ZC3H6, SNORA13, TAF5L, SLC11A2, DHX38, CCDC82, C2CD2L, FLJ21408, GIPC1, DPP8, CAGE1, PARP3, MYH14, ARL13B, CORO7, HMGCS1, SNRPE, MTMR14, RBM39, PTPN1, ZNF92, TMEM9B, POLM, OSBP, IER2,
FOXN2, RPS6, CEP68, SARNP, SYNGAP1, MIR663A, TDP1, CLSTN3, ZNF736, PPM1F, TMEM138, SLC48A1, STX5, ZNF776, AZIN1, ZNF574, GUCD1, FLVCR1-DT, PPP1R14B, RGL2, WDR3, HIPK1, ABL1, RECQL, ATF7IP2,
TPRN, ARHGAP19-SLIT1, AGFG1, BOLA3, WBP1, PNPLA1, LRIG1, DPH2, NUDT21, TMEM94, KLHDC2, CDK12, LMAN2L, SZT2, OXLD1, SLC9A1, HGS, H2AZ1, TMEM198B, TMEM160, SARS2, YPEL2, CBX5, PHF20, ANP32A,
EIF2B4, MTPN, KLHL24, MAP3K3, ARID4B, PGK2, MSL3, LSM1, SND1, PAN2, USP20, LOC148413, RUBCN, FBXO31, CENPF, ZNF134, OARD1, PDCL, IFT122, TBCB, KLC4, ZNF563, NCKAP1L, IMP3, AKAP17A,
NOC3L, KIF24, RPL5, NET1, CHD6, RIOK3, SLC25A37, ARFRP1, CCDC15, WDR74, ZNF138, AK9, ZNF724, PPP1R7, DDB1, KPNB1, HJURP, HDAC1, ANKRD34A, SMARCA2, DNM2, ZNF687, MIR663B, SMAD2, C19orf47,
PCOTH, FAM3C, MIR4638, ABCD4, HIP1, CHCHD7, LSM4, MIIP, TMUB2, SDHD, MTHFD2, HEYL, REEP6, COPS7A, FAM221B, PFN4, RRP7A, NECAP2, TAOK3, LRRC14, HMOX2, AASDHPPT, CEBPG, RNF4, PLD3,
H2BC11, ZDHHC13, PIGA, NAA10, SF1, BBX, ZNF695, MTMR4, NSMCE2, HYCC1, MBD4, ASB6, YPEL1, NDUFA6, THUMPD3, ACTR1A, NONO, ZNF555, ASPH, SNORD104, TAS1R1, TTYH3, KHSRP, ITSN1, NDUFB5,
THAP1, VPS26B, PSMG1, RSRC2, INPP5E, DPH7, GET3, QPCTL, ZDHHC9, DCAF7, INIP, ZNF17, SNX32, DNAJC14, ZNF620, CRY2, ACTN3, SPDYC, C1QTNF6, C22orf39, THOC5, FAM185A, KIF1B, KATNB1, E2F7,
KDM1A, CYB561D1, ARL6IP1, ALYREF, SLC25A1, DNAJC11, DHRS4-AS1, TROAP, ANP32E, KDM4B, NSMCE4A, JPT1, ZNF416, PRPSAP1, AKTIP, NACC1, LINC00240, CCDC12, HNRNPUL2, HNRNPDL, PCNX3, MXD4, DCAF4, MSH2, CRELD1,
CLNS1A, HNRNPC, XRCC4, POLRMT, TTC13, SMIM8, FAM133B, MNMIP1, SPAG4, DRC10, CDC25C, TYW1B, ZNF823, SAXO6, RBM25, COG3, KIFAP3, GPR137, SKA2, RERE, TRAF6, RPS4X, ESS2, ZKSCAN3, AK2,
ZNF696, BMAL1, B9D2, POLR2J, HINT2, SNRPD2, MAP3K12, ATP5F1E, DEXI, TTBK2, ZNF726, TMEM217, CASP9, FRMD5, HOOK3, G3BP1, SOCS5, YBX1, UQCC5, AIF1L, OTUB2, FYTTD1, BBS12, PASK, SNORD49B,
C5orf34, TK1, RAB3A, GNA11, SDHB, STAG3, DYNLRB1, DNAJC27, ZFAND2A, HERPUD1, DEF8, OTX1, USP5, TPX2, PIGM, OTUD5, EFNB2, ZMYND19, CADM2, SPTLC2, ZBTB3, ANKRD16, EEA1, PPP3CA, CYLD,
GMPPB, PNPO, MED4, ZC3HC1, EIF5B, TSR3, DHTKD1, SPSB3, PAK4, GTF2I, HDAC11, ZNF252P, JPT2, ZFP91-CNTF, FANCI, HNRNPUL2-BSCL2, NCAPD3, BAK1, ATF7, MED29, RRAGB, PTP4A1, ATXN1L, LACTB2, HCG25,
CPD, DOCK4, METTL25, EDEM3, ZNF343, KNTC1, MAF1, ZNF91, CTTNBP2NL, KHDC1, IGSF9, LOC339807, CDK5R2, RRP8, CNOT12, GOT1, TRIP10, PCGF1, DMAC2, RGS5, MTRES1, RBM8A, TCERG1, ZNF419, GART,
C1orf74, CCT6A, SUN2, TGS1, HMGN1, SEPHS2, MEGF9, ARMC6, SNX5, MSX1, CYB5R5, MIR4761, PML, CLUHP3, RWDD4, CCDC148, TXNDC16, DROSHA, ZNF430, PCBP2, CREB3, SCARNA2, STT3B, OGG1, SMARCD2,
RALGPS1, WDR89, COX6B1, OST4, KAT7, PFDN5, ESR2, ZNF212, ZDHHC12, STPG1, ZFP62, RPL36A, SNAP29, EIF5, R3HDM1, TWF2, CREBRF, ZNF440, TNRC6B, ORC3, HDIP1, ZSCAN32, TRAM1, FAAP24, MTERF1,
RAB39A, COPS3, TSACC, CDCA2, INCENP, NLE1, TRIP11, GSTZ1, DBP, HSPB6, R3HCC1, BRPF3, MEF2D, HAUS6, ATXN2L, SLC25A19, PEDS1, BRWD3, THOC1, ERGIC1, MCOLN1, PRAME, RTL10, PLEKHO2, DCLRE1B,
EIF2AK3, VBP1, ZNF44, RCOR1, MRPS12, PRADC1, CCDC25, USF3, THAP8, LMTK2, FZD2, FAM117A, ACTL6A, EIF4G2, SEC31A, TAF6L, MCM10, ELOC, PRKD2, RFFL, CHCHD3, NUDT2, MIR130B, ANKRD54, AQR,
EIF4A1, PRKCQ, SRP68, B9D1, SLC27A1, PRC1, ALG11, CKS1B, RHEB, DERL2, ZNF805, PRPF40A, TMEM120A, ZNF496, COX14, STIP1, THAP7-AS1, ZNF519, GPR108, ZNF473, ZNF394, USE1, MTMR12, SLC2A8, PAK1IP1,
ATG2A, GET4, CSPP1, DRG1, MDN1, FAM120A, ZSCAN30, NT5DC2, PDIA4, METTL8, IFI27L1, ACO1, CFAP184, PPIA, PARL, KANSL2, SCUBE1, SLBP, HS3ST3B1, H3C2, RPS20, PSAT1, POLDIP2, PCSK7, RNF170,
WASF2, SYS1-DBNDD2, RBM27, TMEM170A, DDX18, SSR4, SSRP1, ZNF101, CCDC28A, MANBAL, ZNF263, PSMD6, NOL6, ZNF273, TEX261, SGTA, CSE1L, RMND1, NGRN, COPZ1, NUDT16, KMT5C, SPRYD7, TIGD3, ZNF788P,
ABCB7, RBM48, POLD2, RBBP4, LIN52, AP2A1, NEDD1, STT3A, RALB, MVD, C6orf52, MRPL47, UBB, USP22, ADRM1, KHDC4, GUSBP1, OPA3, DIABLO, AMD1, HDAC4, SERTAD3, LCMT1, MOGS, TDRKH,
LLGL1, JRK, MIR4469, ZSCAN12, EPM2AIP1, SLFN5, BCL2L1, PPP4R3B, ZNF680, UBALD1, PPP2R5E, NUDT18, AARS1, MTERF2, ERCC2, MED19, RPL13A, AFG2B, TCAF1, FAM161A, ZNF672, PER2, FUNDC1, TPRKB, RAB40B,
BACC1, PDXP, CS, ID1, SCAI, POFUT2, PURB, PADI2, ZSCAN9, AP3D1, DHRS7B, DUSP7, PRMT5, LOC339874, STRA13, CHEK1, GOLT1B, BAD, POMT2, LAPTM4A, NSMCE1, C15orf40, ZNF449, FARP2, LCA5,
NKIRAS2, CEP85, GALNT10, FRG1, ZNF775, CYTH2, FANCM, CCND3, FASN, ATM, QRFP, GABARAPL2, RPL36A-HNRNPH2, ZNF629, VAT1, GINS2, TARS1, DCAF15, EIF2B2, MIR425, COPG2, ZNF774, ACAT2, NDUFAF8, GP1BB,
TMEM60, FAM120AOS, COX7A2, DCTN3, TECPR2, ADORA2B, RTRAF, GPATCH4, GATAD2B, TWNK, LRRC56, PUF60, ZNF277, ASB16-AS1, CDK16, COMMD4, SETD3, RNF216, NCDN, GANAB, MSRB1, ANAPC11, ZNF597, LOC100268168, MLH1,
ABCB8, WHAMM, DENND4A, C19orf25, TTC41P, NF2, SNORA71E, GBA1LP, NR3C2, DERL3, PNKP, SETD5, PMS2, PODXL2, COA6, SON, STK11IP, TSFM, NXT1, NACA, STAG3L4, ZNF598, RPLP1, NFKBIB, COQ8A,
GNAS-AS1, ATP6V0A2, LOC100130238, ERC2, ME2, ZNF653, STMP1, NPHP4, YPEL5, TMEM216, ZBED8L, NOM1, FH, AARS2, RPL41, BCS1L, FIG4, EIF1AD, OXSR1, WASHC2C, SLC25A36, SUGT1, HOMEZ, SFPQ, FMNL3,
SLC25A25, HARS1, ZNF718, NCOA2, MRPL37, PDIA6, NAXD, USP1, ZNF668, ATG9A, IL11RA, MRPL28, MIR3652, GUSBP2, COA1, HIF1AN, ANO10, TIGD4, AP3M2, LTN1, FXR2, L3MBTL2, ZSCAN21, ORAI3, MNX1,
TSTD2, RAB40C, PRR11, SGF29, LOC728819, TSPAN3, TANGO2, SAP130, CAND1, PJA2, SLC52A2, MIR3687-1, ERI3, BBIP1, MIR638, NUS1, CHST2, FIMP1, SEC11A, ISCA2, CCNL2, GTF3C1, KIAA0232, HERC3, ZNF7,
ZNF548, ARHGAP21, MIR4470, RINT1, ALDH6A1, UBXN8, ERICH1, ARID3B, CDKL5, MAN1A1, RPS19BP1, DEPDC5, PPIL1, ACTMAP, SELENOF, RPS17, RCC2, C12orf60, HNRNPLL, PSMD11, RAP2B, RARS2, METTL18, ARHGAP19, C19orf44,
ADPRS, RPLP0, EVI5L, VKORC1, MOSPD1, ABAT, ACTR6, AGPAT1, MORC2, WDR5B, TTK, HSPA1L, SMDT1, SSBP3, MIEF2, POLR2J3, GTPBP3, SBDSP1, POLR2C, TRIM41, SNORD60, NAA60, PCIF1, TMA7, TMEM68,
RNF5P1, MSMO1, TTF2, TOMM40L, EEF1AKMT2, CDIPT, MDC1, ZNF143, SNORA26, PPP3CA-DT, NEK7, PPP1R3F, RPL10, MLLT1, GALNT18, ANKS3, PRKAB2, FLAD1, GPR137C, CTSA, PSMA3-AS1, NOL9, IL6ST, ZNF436, AAAS,
RPL11, UTP23, FOXO3, RBM22, NBPF1, ANKRD46, SH2B1, CDC23, NDUFAF4, SLC30A6, ARL2BP, HACL2, CYP2R1, FOXK2, TGFBR1, THAP9, FGF22, CCDC61, TRPT1, ECSIT, ATP6V0B, ID2, PNN, NUAK2, ORMDL2,
HS2ST1, AGFG2, ZNF493, PLEKHH3, SHC1, KDM4A, WASF3, TRAPPC10, ARL2, MTOR, PNKD, CEP89, EXT1, RTN4, FUT2BP, SRRM3, NPC2, DDX54, NFATC2IP, GGPS1, ADH4, TP53TG1, ASF1B, XAB2, MON1B,
SPRYD3, STAT3, MXD1, PHTF2, LAS1L, ARHGEF1, ACO2, TEDC2, LOC148709, PGK1, OSBPL3, PPM1K, UBE2J2, MED30, PRDM7, STXBP5, USP16, SEM1, KCTD7, ROGDI, DCPH1, TAB1, STX10, RUVBL1, ODF2,
MPRIP, TSPAN15, IDI1, PIWIL2, ZNF738, KDM4D, TRAFD1, NFKBID, DUSP10, CETN4P, VRK3, RSPH14, PEPD, SPRYD4, SLC35A1, ARAF, ATP5MC2, GUSBP4, ZNF271P, SLC43A2, INTS4, ZNF202, CLASP1, ATP5PD, RAB4B,
SNAPC4, BAHD1, ATP5IF1, PPP1R15B, ZRANB3, PCNA-AS1, ZNF324, SMARCD1, HSPD1, LMTK3, HINT3, ADPRM, DNAI3, ZRANB2, SOD1, SCO1, ZNF543, COPS5, SAP30L, PANK2, MED7, ABCA11P, NIP7, LOC728613, TRIM35,
PER3, WDR75, LYST, CCDC59, SUV39H1, HSCB, SSR3, ZNF74, RBM17, LOC439994, KIAA0319L, PAF1, LNX2, POP5, SRRM1, PEX16, PLAG1, ARID4A, THG1L, RNFT2, LMAN2, DCAF17, UBE2F-SCLY, LINC00051, NFYB,
YTHDF2, WFS1, OSBPL2, AIMP2, TRIM68, BORCS6, MBD2, EFCAB11, TEKT4P2, ANKHD1-EIF4EBP3, TRIM45, TPP2, ZNF572, RSPH1, MRPL23, STOML2, PPM1B, UGP2, AAMDC, ABCA7, CAT, XKR9, ERCC3, MCM3, MATCAP1,
MAP3K11, DDIT4, FLYWCH2, ZNF100, NOL7, VPS4A, IBA57, SF3B4, RMI1, CCDC71, ZNF446, EIF1, PIGN, RCN2, CTPS1, SORT1, CLN3, PEX12, GPX4, DENND6B, TM7SF2, NUDC, CHAF1A, LRRC28, HMGCR,
PROSER3, ELAC1, TSLIG1, VMAC, LOC286190, GSK3B, CDKN2D, PQBP1, CYB5A, GM2A, LPXN, RNF168, MAPK7, PARS2, FER, VMA12, C11orf68, MTFR2, ANKRD49, TIMMDC1, METRN, HDAC6, CWC15, XIST, TMEM167A,
CCDC121, APLP2, SRM, MEPCE, TOP2A, ZMYM5, PPP2CB, HCCS, HSPA8, ZNF678, LENG1, SMIM26, TMEM205, ELL, DOLPP1, RPS27L, HSF2, GPR158, WDR59, CCDC159, ATP5MC1, PCNT, FNBP4, FGFBP3, UPRT,
ZNF837, TM2D1, UBXN6, TUBB4B, RNF121, CRNDE, AKAP5, PTK2B, GNB1L, PRXL2B, ZFP36L2, PIP5KL1, PBX1, KIF20B, AMOT, PLCG1, RITA1, ABCF2, MPV17L2, GTF3C5, MIR210, DAZAP2, SIRT1, ELP4, RSF1,
LMO4, SLC25A28, LRP8, FAM156A, IMMP1L, MIR3188, RRP36, RNF214, STARD4, DIDO1, SDHAF1, DENND2C, LRCH4, KLHL22, PCCB, ZBTB5, UBE2S, SAMTOR, PSMC3, LOC727710, ZDHHC24, PPP6C, GLCE, DCAKD, MPND,
LOC728743, CETN3, CHEK2, ZNF398, LRRC45, NR2C2, PAX6-AS1, FCHO1, PCF11, DPP3, WASHC5, GTPBP4, DDOST, LAMC3, GPC2, FRS3, SLC38A12, ZNF714, CHD8, MAPK14, ADAD2, STARD3NL, MRTFA, ARK2N, CIPC,
ADSL, HMBS, KIFC2, ARRDC4, OGDH, ZNF107, RPUSD3, SHOC2, ZNF417, GFM1, NCK1, PHF14, NANOS1, PSMD5, UVSSA, CCZ1B, NOMO1, TAF8, MIR658, CINP, DENR, ARRB2, LRRC20, LIX1L, RFWD3,
TAMM41, TIMM8B, BAG4, PHF19, POLD4, TOMM5, PAXBP1, ZCWPW1, ALKBH6, PTRH1, RIOK1, IRS2, ZFYVE21, SHBG, ARL8B, AIRIM, PEF1, HACL1, DGCR8, KMT2E, DCXR, PSMB3, WDR81, ZSCAN26, FAM76B,
SNHG10, AQP3, MACO1, SEC24C, CCDC85C, BSDC1, SLC25A4, GRN, ASPM, SPRING1, ATP6AP2, ALDH4A1, HARS2, TRNP1, CREG1, COG2, GLS2, CFAP410, ACTN1, PDK2, RO60, RSBN1L, RPA2, API5, PHB2,
MCM5, PGBD1, ERVK13-1, OSBPL9, SEPT5-GP1BB, PPARD, TRAPPC6A, TMCC2, MPV17, CNST, ZWINT, TRMT10C, RRP9, ELP6, LZTFL1, SEMA6C, MAP3K9, NUCB2, RBMX, CETN2, ITPKC, ZNF431, P2RX4, CANX, SHKBP1,
ARL6IP6, DANCR, MRNIP, GATAD2A, CAMTA2, CDK4, SELENOO, RAB4B-EGLN2, SLC25A38, ZNF547, ZNF646, TMEM8B, SRBD1, ZNF627, SLC25A3, RFX2, CCDC180, IVNS1ABP, ZSWIM3, ABHD8, TMX2, DCTPP1, TMEM38A, ORMDL1, ALKBH5,
DNAJC3, METAP1, RPL37A, CASP8AP2, UBE2Z, GPR155, SEC14L1, TOMM40, WDR37, BRIX1, H1-4, ZNF324B, MIR3193, CCNK, STARD5, FBXO24, ARHGEF10, MAP1LC3B, GDF11, TKFC, ENOPH1, SRGAP1, PARD6B, SBDS, LOC642361,
ZNF623, STK40, ENTPD7, SUGP2, TRIM52, AEN, CNPY3, TICRR, FBXO11, ZNF174, VAMP1, RBM15, DYNC2I2, MTRFR, ERV3-1, CDC45, NUBP2, NDUFS8, PLCL1, ZNF213, MSANTD4, GLI4, PYCR1, ZSCAN25, TBCCD1,
PGD, LOC100506804, ZBTB43, PHPT1, EDA, SP3, AMER1, FUT8, NEK4, ZNF250, RBM14, P4HB, TRIM24, TCF3, MIR4258, LENG8, TECPR1, TRAF2, TRIM46, MRPL43, LOC100507373, EIF3J, CCT6A2P, CNOT1, MED20,
ATP5MJ, SNORA71D, ERF, RBP5, MAP3K14, TMBIM6, BRIP1, CREB3L3, NUFIP2, PRR13, KLF5, OS9, SPHK2, DNLZ, ASL, LMBR1L, JMJD6, LOC100507217, INHBE, ZNF211, WDTC1, ITFG2, PI4KA, KBTBD3, ATP7B,
UQCRC2, RAD51AP2, ZNF57, CENPM, ZNF443, ZNF264, TBC1D22A, RSPRY1, PRR14L, TRMT1, MZF1, TUSC2, NUBP1, POLR1H, MRPS10, ENO1-AS1, ZC3H10, SQLE, UGGT1, LOC100129518, CCT3, C18orf32, KLHL25, SYDE2, FAHD1,
CFAP36, ZFPM1, ZSWIM4, PKNOX1, BICD2, ZNF8, H2AZ2, DET1, RFX1, HAUS7, PAAF1, STAT2, CACYBP, PEX1, ANXA2, TMEM91, ACOT8, OTULINL, SF3A3, SEMA4F, BLOC1S3, EHD4, TCP1, HLCS, SLC26A2,
UCHL5, DNAL4, KCTD5, C9orf78, DNAJB5, PPP2R5A, GTF2IRD2, TMEM184C, TRAPPC6B, DHODH, EXOSC6, HSPE1-MOB4, F11R, FGD6, RPS6KA5, LAMP1, MIS18BP1, TARBP2, PMS2P4, ATP2A1, HNRNPAB, MIR210HG, DNPEP, GNAZ, ABHD2,
MAML1, H2AC4, SIN3A, OAT, TMEM53, CEP164, DSCR8, STRIP2, DDA1, RFC5, BBS10, ENTPD3-AS1, DCBLD2, DAPK3, PNRC2, SNORA6, CHLSN, TSLIG3C, RNF13, PWWP2A, TEDC1, METTL13, ZNF43, SYVN1, ZNF580,
FBXO8, TSPAN31, EHD1, ACTR2, POLQ, DNAJC16, HIBADH, JAGN1, ZNF251, ZNF517, CEP152, PABPN1, MARCHF2, ELK1, RBM45, AKAP8, PSPH, MIR4442, BANF1, DRC2, PPP6R3, BAIAP2, ATP6V1D, ZBED5, CRKL,
PIGO, COQ7, SRP14, TPD52L2, CDCA3, RPS15, WBP11, KRTCAP2, VPS4B, RUFY2, ANXA7, BUB3, SRP19, SNORD59A, CLEC16A, TNRC18, CCDC8, GSTM2, HNRNPA1P10, RPS16, ABHD17B, MRPL40, DRC3, ZNF3, SHARPIN,
ZNF280B, CORO1C, FBXL6, AAMP, HES6, TPCN1, TRIQK, FKBP3, SNRNP25, PHF5A, MED25, LOC642852, ZBTB20, HINFP, ZNF502, KATNIP, EMC8, ETFB, MOSPD3, SCAF8, POU3F1, LAPTM5, RGS9BP, TBCE, CROT,
YIF1A, ZNF787, MROH8, HABP4, ZMYM2, CSNK2A2, EIF3G, TRMU, GRPEL1, SANBR, BAMBI, ZNF584, SYNGR4, ZNF595, HPCAL4, CDKN3, RUMY1, SLC46A3, ARHGEF18, PC, CELSR3, MST1P2, KLF6, ZBTB48, MED8,
STK11, GLRX5, LOC100499484, CEP192, ZNF669, SIRT2, POLR2J4, ZNF34, SLC19A2, ZNF626, GOSR1, CRYZL1, QTGAL, OAZ1, EEF1G, POLR2I, LYNX1, SPATC1L, PACSIN2, ENSA, SUFU, PATZ1, LOC283194, JMJD8, ELMOD2,
POLR3A, CALU, WARS1, DHCR24, CCDC116, MIR639, ZNF501, ZNF436-AS1, RNF6, STIL, PNP, COPS4, ARFIP1, ZNF326, BPGM, CEP44, BCL2L11, COPE, DDX46, CDC27, CCDC51, ERCC1, AMDHD2, PNPLA8, NGDN,
SNRNP40, HEXIM2, VPS35, DNAJC30, ATXN3, ARVCF, NR2C1, RABGAP1, JUN, KAT6B, ACYP1, COX5B, CNOT3, PTMA, TYW1, SCLY, HSP90B1, CD82, YLPM1, DYRK1A, TLN1, ZNF267, PAFAH1B2, TDG, TTLL5,
MTRR, THAP7, DCTN4, COX8A, ATG101, SDF2L1, MIPEP, MEX3C, TFCP2, SNHG20, ZNF429, TULP3, GLO1, RAB11B, SWSAP1, ZSCAN20, MIR3618, SLC39A9, GYS1, PRKACA, GGA1, CRBN, MAGI3, WIPI1, RAB12,
SHPK, PSMC3IP, ZDHHC5, SLC39A3, COX4I1, MBIP, SREBF2, SNRPD1, ATF4, CEP20, UACA, PAIP2B, SPC25, UHRF1, SAAL1, MIR22HG, PDE6D, DNAJA1, ZNF441, MRE11, MFSD12, METTL14, SLC30A1, PET100, FBXW4P1,
ZNF425, DDX24, TEN1, SIX5, TTC9C, PGAM5, ARL2-SNX15, XPO1, ZNF69, RAB5C, CEP57, METTL23, SH3GL1, RPS14, TRUB2, SGO2, MGAT2, CAPSL, NDUFAB1, MTR, ANKRD30BL, LRRC47, ARFGAP1, HIRA, SUZ12,
ERAP1, USP15, RBM4, PIK3C3, SERTAD1, JRKL, CACNA1G, NEMP1, LMOD1, ZNF552, PPP2R5D, CCNB2, ZFP41, PDPK1, OIP5-AS1, RRBP1, MYH9, MIS12, VEZT, ZNF671, RNF34, CAB39, FBXO5, GMNN, GNPTG,
ZNF497, CYB5B, MAPK8IP3, JUND, RNF44, SECISBP2, PDHA1, GDI2, COG8, NAT9, PABPC4, CDK5RAP3, SUOX, PYCR3, ZNF442, TTC23, NABP2, TXNL4B, GOLPH3L, PGP, REX1BD, PAX6, BOLA3-DT, MDP1, PHF12,
SNX16, INPP5A, JAKMIP1, MARCHF6, PKP4, PCYT2, YJU2B, ARFGAP2, MIA3, RTTN, CNOT8, LRIG2, UVRAG, GPN2, COA4, PMF1, ACAP2, UBE2Q1, NBR1, CALR, GFPT1, FOXO1, GBA1, CREB3L2, BMP6,
FAM117B, ZNF621, PLA2G15, LINC00273, NUP214, INTS1, PGBD2, WBP1L, TIMM17B, ZGPAT, TRRAP, ZNF768, TENT5B, CCNG1, NIPAL3, TBC1D12, ZNF280A, COQ4, RNF41, PCYT1A, MAFA, STARD7, ARMH1, RNU6ATAC, MIR301B,
URB2, AKT1S1, AMMECR1L, PRR12, ILK, FUCA1, ZNF709, RRAGC, PEDS1-UBE2V1, MIR4479, OTUD3, RPS3A, EXPH5, MRPL12, TIMM10, RPE, TMEM256, SYCP2, TNPO2, PARP6, MRPS33, RARS1, TMEM9, ANKRD11, RAD1,
DRAP1, MCM7, ZNF772, GEMIN8P4, SLC25A42, GLS, TIMM17A, NCBP1, GOLGB1, DNAJC27-AS1, LOC100130950, PLAGL2, VPS53, MLEC, DIAPH3, TMEM259, NUSAP1, EPCIP-AS1, LOC285484, UBE2I, PCLAF, CUEDC2, ZNF460, FAM217B, TBC1D10B,
ZKSCAN8, OSBPL7, COPA, HNRNPR, CUTA, ARHGDIG, KCNAB2, RABGGTA, LPCAT3, POLR1D, TARS2, BTD, ZNF649, KIF14, LOC642236, IRX5, RPL36AL, NMRAL1, CRELD2, RASSF7, TECR, ANKHD1, METTL27, SELENOI, LOC100133315,
SLF2, NCSTN, POFUT1, CIT, BLOC1S1-RDH5, JADE3, WDR25, SP2, GPR180, GID8, SNHG29, ZNF594, DCUN1D4, TCTN2, LBR, AKAP8L, PYCR2, FAR1, SLC35B2, DMAP1, SDF2, SSX1, MIR3124, SSBP2, EML2,
ZNF613, TBC1D17, C19orf53, BYSL, KCTD2, ANAPC5, ANKRD27, DHRS4, SNHG11, SH3BP5L, GPN1, PSME3IP1, BICRA, QARS, RSPH3, GNA12, ORC5, ANKRD36, ZNF148, AFMID, VPS33A, ZNF619, ATG16L1, CENPA, PPP2R1A,
IL10RA, PPIB, GOLIM4, NOP53, ZCCHC4, PPFIBP1, USP42, SLC15A4, RP2, ATP5F1C, SEPTIN5, TFB2M, NMT1, VCL, CEP162, BLOC1S1, YWHAQ, HOOK2, FKBP8, MYLIP, HDGFL2, ORC6, SF3B5, PODNL1, CEP120,
KLF11, TIPE1, HNRNPA0, EDF1, RPL13AP5, PDZD7, BCAS3, RSPH4A, ANKZF1, RNF20, GRK6, LMNTD2, AGRN, COQ8B, DACT3, VCP, NUCKS1, CDC20, SNORA50C, MICU1, ATP6AP1, PBX3, GNL3L, NRBP1, RANBP1,
NARF, BNIP3L, UNG, NUDCD2, BUD23, TMTC4, LINC00339, DLGAP5, TBP, RECQL4, ZSWIM1, GLIPR1L2, MTHFD1, GTPBP1, PSKH1, PSMB7, MYH10, MBOAT2, TXNDC9, TRAF7, LAMTOR4, MARCHF3, FKBPL, ECE1, RPL26,
PRICKLE4, HAGH, HMMR, ZNF628, SRSF6, TIGD7, SPC24, MPP1, GLTP, NLK, DCAF11, SCAND2P, ELMO2, TOP2B, MRPL55, FYN, HMGB1, ACTL6B, SNX11, WDR6, FANCF, FZD7, ZNF22, SLC25A44, ZNF681,
HTT-AS, NRXN2, MARCHF8, SCAMP2, PLEKHG4, PTBP1, CAMTA1, RPL36, ZNF564, HSPA5, HEXA-AS1, SLC41A1, DHX8, IER5L, ELAC2, KDM6A, HBP1, RHPN1, EIF5A, C5orf22, NFIA, TIMM44, EXOSC8, ZNF77, PTP4A2,
TRAPPC11, ATP5MK, MORF4L2, HNRNPA1, WDR70, HIBCH, PHF1, NUMB, DMWD, NUF2, WDR45, SNRPD3, KANK3, TOM1, LRRC59, LEO1, MEAK7, CCT7, KLF7, TEPSIN, HNRNPD, RAB5B, PRPF18, H2BC17, PITRM1,
TOM1L2, C19orf73, ARL4A, CHCHD2, IPO9, ZBTB7B, ARL16, POLR3K, PMF1-BGLAP, DGCR2, MORN1
